Organism: Homo sapiens
Source: miEAA, miRWalk GO mature

microRNAs (22):
- hsa-miR-199a-5p
- hsa-miR-146a-5p
- hsa-miR-29c-3p
- hsa-miR-18a-5p
- hsa-miR-17-5p
- hsa-miR-155-5p
- hsa-miR-10a-5p
- hsa-miR-454-3p
- hsa-miR-19a-3p
- hsa-miR-19b-3p
- hsa-miR-93-5p
- hsa-miR-186-5p
- hsa-miR-20a-5p
- hsa-miR-92a-3p
- hsa-miR-10b-5p
- hsa-miR-182-5p
- hsa-miR-224-5p
- hsa-miR-130a-3p
- hsa-miR-301a-3p
- hsa-miR-130b-3p
- hsa-miR-26a-5p
- hsa-miR-483-3p

microRNA set: GO0048733 sebaceous gland development
